Factor: Mycn (Mycn proto-oncogene, bHLH transcription factor)
Species: Mus musculus
Database: ChIP-Atlas target genes
Method: ChIP-seq peaks within 1 kb of the transcription start site, averaged over public experiments; at most 1,000 genes are listed

Genes ranked by mean peak score (1000):
Pemt Cox5a Rpl32 Dynlt2a2 Dynlt2a3 Nucleolin Tbrg4 Tcte3 Ermardl2 Ermardl1 Arhgdia Trmo Mrpl23 Npm1 Ube2q1 Fbxl5 Rpl5 Cand1 Dazap1 Mettl1 Eef1akmt3 Rpl10a Trmt10a Mttp Psme3
Dtwd2 Mtg1 Wdr41 Prmt3 Rpp38 Ubfd1 Ears2 Cops7a Snx5 Mgme1 Ncoa5 Lsm2 Thg1l Ermard Snrpf Zzz3 Gar1 Gramd4 Polr1b Odad4 Telo2 Xpot Aspscr1 Phf20 Khdrbs1
Cep43 Zfp507 E2f5 Urb2 Taf5l Sdf4 B3galt6 Riox2 Fasn Bax Napepld Ppp1r15b Dctd Phf7 Bap1 Pigw Myo19 Esco1 Osgep Apex1 Iba57 Eef1e1 Aebp2 Tmem185b Srsf7
Riok2 Hnrnpab Ciart Laptm4a Tmem42 Trim44 Cyp20a1 Rps19 Nolc1 Kctd9 Cdca2 Anapc10 Abce1 Snx8 Zfat Colgalt1 Bod1l Coq2 Eid1 Rpl27 Ddx50 Seh1l Rack1 Wdr4 Pprc1
Pms2 Aimp2 Ppia Slc16a6 Arsg Mrpl54 Ran Eif4h Rae1 Nop58 BC048403 Mbd3 Smyd2 Ppan Ezh2 Mettl25 Ccdc59 Morf4l2 Noc2l Yeats2 Ywhae Rnf145 Anapc5 Ddx59 Atp5mc2
Tas1r1 Nol9 Srsf6 Trim65 Srek1 Adpgk D16Ertd472e Odc1 Cstf1 Aurka Phf10 Sil1 A430005L14Rik Pts Supv3l1 Saysd1 Hspa9 Gtf2ird2 Ercc6l2 Rpl13 Snrpa1 Rsad1 Phospho1 Snai1 Nol12
Rps3a1 Clptm1l Smim14 Rnps1 Pradc1 Cct7 Tmem120b Pus7 Slc61a1 Pla2g6 Taf4b Galnt11 Trim28 Cct4 Bcap29 Fam185a Ccdc146 Get4 Tbc1d2 Itfg2 Dph6 Smarca4 Polr1f Pibf1 Dis3
Gtf3a C1qbp Rps7 Gnpnat1 Fitm2 Pcbp1 Ctcf Zmym6 Mapk8 Pum1 Rrp1b Zfp451 Ddx21 Ldlrad3 Aatf Mios Slc35e2 Crebzf Sdad1 Lamp1 Abcc1 Eif4g1 Trappc2b Rpl12 Lrsam1
Pitpnb Hspe1 Hspd1 Prr14l Rnf220 Pelp1 Endov Fam193a 9430038I01Rik Znhit6 Ints15 Mtmr10 Map2k7 Cox18 Sft2d3 Pycr3 Hps5 Gtf2h1 Serf2 Rita1 Ddx54 Ptprs Lcorl Pogk Cisd2
Btbd9 Lipt2 Rps10 Mcm7 Kansl2 Cct2 Ap4m1 Fbl Sirt1 Slc20a1 Ctps1 Smarcad1 Usp36 Ddx39b Psmg4 Pgm2l1 Snrnp35 Thap4 Atg4b Dnajc27 Gmfb Dhx15 Hilpda Bnip1 Fus
Golga5 Zc3h6 Rmi2 Ccdc9 Eif3b Tsfm Ascc3 Rpp14 Htd2 Strap Chmp6 Cdk8 Arf6 Ube3d Cdk5r1 Mogs Atad3a Gas2 Fancf Gtpbp6 Fam227b Dtwd1 Pet117 Kat14 Brf1
Srm Nudt9 Ppp2r2a Adh5 Snrpd1 Mllt1 Lig3 Tmem201 Pip4p2 Prrc2a Atic Larp1 Ldha Msi2 Zfp341 Utp4 Derpc Chtf8 Ivns1abp Calm3 Naa40 Eif3a Rybp Ppm1a Hsp90aa1
Map4 Focad Tars1 Akap11 Spg7 Rsl1d1 Fam168b Eif4a1 Rps8 Polr3d Scap Rpl21 Rpl14 Taok2 Fra10ac1 Ppa1 Lrrc8b Trim37 Sbk1 Wbp4 Pbrm1 Nras Elf1 Marchf8 Wiz
Imp3 Rps3 Ahcyl1 Dnajc21 Usp4 Pbld2 Hnrnph3 Rpl13a Uspl1 Lsm6 Rpl36 Srd5a1 Pgam1 Nsun2 Eif4e2 Slc7a1 Kdm3a Crls1 Stt3b Mfsd1 Glrx3 P2rx4 Asmt Plekha1 Mtdh
Dnajc13 Pyurf Coil Polr3e Ranbp2 Hint1 Srsf2 Sae1 Trmt2a Ranbp1 Ccny Ttc32 Triap1 Gatc Ppib G6pc3 Mat2a Hint3 Dffb Cep104 Tarbp1 Prdx1 Atl3 Rpl38 Slc29a2
Smarcc1 Timm9 Rcc1 2700049A03Rik Unk Ncbp2 Ncbp2as2 Pole4 Repin1 Mapkapk5 Nr1d2 Asap1 Mtrr Fastkd3 Rps15a Gna11 Pank3 Rmp64 Ilf3 Fnip2 Tsacc Cct3 Wdr43 Dlgap4 Cep41
Hsdl1 Hmgb1 Dnaaf1 Klf11 Rpl17 Mrps28 D5Ertd579e Rpl34-ps1 Rpl34 Brca2 Zdhhc3 Exosc7 Rpl11 Iws1 Eif3e Wars2 Pgrmc2 Dus3l Ccdc88c Ppat Paics Prkag2 Brwd1 Cluh Pdp1
Rpsa Cpsf1 Sspn Tpt1 U2af2 Cad 2300009A05Rik Mapk6 Txnl4a Naa12 Rps17 Safb2 Safb Cdca7l Gpn3 Fam216a Pds5b Prps1l3 Mipol1 Zc3hav1l Wdr36 Thada Rnf7 Naa25 Cdk11b
Obi1 Gtf2a1 Polr3b Parp6 Rps5 Hnrnpr Wdr89 Hemk2 Canx Mrto4 Emc1 Dhx30 Cnih3 Rnmt Mims1 Sfxn1 Anapc15 Msl2 Foxk2 Hdhd2 Lrrc58 Irak1bp1 Tmem268 Mrpl17 Csnk1d
Sepsecs Rhot1 Nup214 Klf16 Zfp146 Sphk2 Rpl18 Wdr5 Gbe1 Urgcp Vma12 Poldip2 Pdcd2 Fxn Nat10 Pfas Pole3 4933430I17Rik Trpc4ap Neto2 Gars1 Mettl25b Isg20l2 Zdhhc23 Slc35g1
Bnip3 Rpl35a Iqcg Cherp Pard6b Chlsn Ctbp1 Cfap298 Faf1 Ddx39a Cmc1 Rbbp8nl Ap2a2 Usp14 Tef Nup210 Epc1 Eno1 Zfp280d Tent4b Capn15 Tsnax Tsn Zmynd19 Kctd3
Vars1 Mfsd11 D17H6S56E-5 Zfp869 Dhx33 Atxn3 Fnbp4 Tada2a Cep68 Crtc1 Smco4 Pfn4 Dhrs13 Myo5a Fbxo33 Eif4g3 Cnbp Ttll11 Cdk7 Nme2 Smyd5 Eif5 Atg4c Mri1 Gigyf2
Zswim7 Ttc19 Gnpat Anapc11 Alyref Fsaf1 Ntsr2 Luc7l Snrnp70 Hnrnpf Cltc Ccnj Nr1d1 Prpf3 Tars3 Rev1 Atp6v1c1 Dynll2 Zfp292 Ywhah Gid4 Gtf2e2 Usp10 Tsc22d1 Rce1
Ino80 Ube2k Polr3h Tmem70 Abhd10 Ube2n Chd1l Ddx18 Birc2 Tnpo1 Jmy Abhd18 Nomo1 Pabpc1 Golim4 Cep63 Anapc13 Ctnnbl1 Ccdc171 Kdm4c Ercc6 Ap1ar Sec61a1 G3bp1 Ddx41
Rpl22 Puf60 Bend3 Snx18 Slc25a33 H2-DMa Brd2 Sumo3 Otud1 Ptdss2 Plscr3 Slc39a14 Pom121 Baz1b Thoc1 Higd1a Hmgn1 Usp42 Sbf2 Lyrm9 Cenps Rpl26 Tkt Nup42 Uri1
Xpo7 Nmd3 Ice1 Dimt1 Foxred2 Dnph1 Larp4 Nup58 Srr Smg6 Metap1 Rtcb Trpm7 Tmem181a Sac3d1 Ythdf1 Rmnd5a Mrpl11 Cc2d1b Trit1 Tfrc Tcerg1 Ddx11 Tent4a Pdf
Nfyc Fkbp1a Prpf39 Clns1a Rpl18a Ptk2 Btbd8 Qtman Egln1 Anks3 Dnaaf8 Sf3b3 Cog4 Zbtb44 Rps6 Gtf2b Ppp1r3e Tet3 Elp1 Eif1ad Banf1 Abitram Dus4l Cog5 Ccar1
Zfp553 Nhlrc1 Atg5 Utp25 Prmt7 Pes1 Dnajc16 Tfdp1 Sinhcaf Usp16 Ccdc166 Vps26c Nup50 Zfp523 Morc2a Eef2kmt Bltp2 Nrf1 Vcpkmt Cep295 Smg9 Ifrd2 Slc7a6 Washc4 Utp18
Mbtd1 Pm20d2 Wwp2 Gnai1 Ufsp2 Cfap96 Nle1 Zfp282 Rps29 Rccd1 Mthfd2l Lrp6 Krit1 Ankib1 Tapt1 Dyrk1b Ppp2cb Gorasp2 Tomm20 Picalm Wdfy1 Cfdp1 Amdhd2 Erc1 Chrac1
Ss18 Kras Mrpl12 Ssb Htatsf1 Rplp0 Atr Arl5a 1700065D16Rik Prpf19 Nt5c3 Kat2a Yy1 Ccdc107 Foxj3 Mtln Ccdc126 Polg2 Nup188 Nme1 Dolk Zfp428 Wipf2 Mrpl45 Zfp219
Slc72a1 Poli Eftud2 Dnaaf19 Eif5a Rsph3b Capn10 Fzr1 Ddhd2 Cry1 Adnp P4hb U2af1 Cul5 Acot7 Mcoln1 Hsf1 Bop1 Tdg Shmt1 Parp2 Tmem170b Rnf139 Pigbos1 Pigb
Atf7 Otud4 Cdkn2aip Notch2 Ndufab1 Slc25a27 Nudt3 Cyp39a1 Commd10 Xpnpep3 Tstd2 St13 Ncbp1 Xpo6 Eif1b Ypel1 Lap3 Dnajc11 Hnrnpa3 Sik1 Rock2 Cct8 Setd1a Rab8a Cdk4
Slc38a12 Nat9 2410002F23Rik Oasl1 Zbtb25 Zbtb1 Tmem39b Fubp1 Dnajb4 Zc3h8 Neurl4 2810408A11Rik Coa8 Bag5 Zfp809 Trim39 Ddrgk1 Marveld2 Adi1 Tomt Lamtor1 Slc25a32 Dcaf13 Ncor2 Diaph1
Appbp2 Aven Pus3 Psma3 Eif4b Mdn1 Nck1 Tpst1 Pus1 Eef1g Nutf2 Ggct Ythdc1 Ube2d3 Senp5 Dmxl2 Rps14 Taf9 Rad17 Ak6 Tmem250 Dpy19l1 Frg2f1 Abhd11 Kdf1
Gm42323 Btf3l4 Pisd Hagh Fahd1 Cuta Cdk13 Rif1 Bcl7c Ywhaq Sik2 Rabl6 Mphosph9 Mtrfr Ccne2 Snrpb Xpc Rbm4b Lsm3 Senp3 Susd6 Slc30a5 Sap18b Sap18 Hcfc2
Abcf1 Srsf3 Psmg2 Cep76 Ing2 Grhl1 Pla2g12a Bscl2 Asb7 Ythdf2 Xpo4 Cox20 Dars1 Pals2 Naa16 Dgcr8 Ppp3cc Ep400 Yrdc Sav1 Cbx5 Aasdh 1110065P20Rik Mex3a Bsn
Il1rap Atp6v0d1 Cln5 Kansl3 Slc25a51 Ergic1 Scrib Ppp1r14b Tomm5 Ptp4a3 Kmt5b Cdc42bpb Tasp1 Ier3ip1 Hdac2 Mars2 Raver1 Golga4 Ankrd12 Nol8 Cenpp Adissp Cnpy3 Vars2 Slc35b2
Xtbd1 Wee1 Specc1l Me2 Dgkz Nudt19 Dusp2 Rpn1 Camta1 Fndc10 Rps24 Pura Cdk5rap2 Tmed3 Ctnna3 Srsf1 Zdhhc1 Smarce1 Mrps35 Vapb Txlna Shcbp1l Eif3d Ubr5 Smu1
Rpl23 Znrf3 Chmp4b Atf1 Mrm1 Kmt5a Thap12 Fdxacb1 Cfap68 Rcbtb1 Ddx25 Birc5 Septin11 Tmem203 Slc35a1 Ndor1 Dhrs11 Zgrf1 Rexo2 Larp7 Hdgf Nopchap1 Ubxn8 2900026A02Rik Brd7
Prelid3a Aldh18a1 Senp8 Myo9a Ubxn4 Entpd6 Rpia Cks2 Ndufb5 Mrpl47 Ovol1 Nol7 Tcp1 Mrpl18 Pstk Hnrnpl Srsf10 Shld2 Glud1 Rbm15b Nampt Keap1 Ddx42 Ccdc47 Txnrd2
